increased RNA level during cellular response to rapamycin
Schizosaccharomyces pombe, PomBase single-locus phenotype annotations

A cell phenotype observed in the vegetative growth phase of the life cycle in which the amount of RNA measured in a cell during a cellular response to rapamycin is higher than normal. Total RNA or a specific RNA may be affected.

Identifier: FYPO:0001573
Synonyms: increased RNA level during cellular response to rapamycin during vegetative growth; increased transcript level during cellular response to rapamycin
Parent terms: is a increased RNA level during vegetative growth

Genes whose perturbation gives this phenotype (2):
- bhd1 (folliculin bhd1): bhd1delta (deletion, quantitative PCR) PMID:17556368
- npr2 (Npr2/3 complex subunit Npr2): npr2delta (deletion, reporter gene assay) PMID:23934889
